Organism: Homo sapiens
Source: miEAA, MNDR precursor

microRNAs (526):
hsa-let-7a-1, hsa-let-7a-2, hsa-let-7a-3, hsa-let-7b, hsa-let-7c, hsa-let-7d, hsa-let-7e, hsa-let-7f-1, hsa-let-7f-2, hsa-let-7g, hsa-let-7i, hsa-mir-1-1, hsa-mir-1-2, hsa-mir-100, hsa-mir-101-1, hsa-mir-101-2, hsa-mir-103a-1, hsa-mir-103a-2, hsa-mir-103b-1, hsa-mir-103b-2, hsa-mir-105-1, hsa-mir-105-2, hsa-mir-106a, hsa-mir-106b, hsa-mir-107,
hsa-mir-10a, hsa-mir-10b, hsa-mir-1179, hsa-mir-1181, hsa-mir-1183, hsa-mir-1202, hsa-mir-1207, hsa-mir-122, hsa-mir-1224, hsa-mir-1227, hsa-mir-1228, hsa-mir-1229, hsa-mir-1231, hsa-mir-1233-1, hsa-mir-1233-2, hsa-mir-1234, hsa-mir-124-1, hsa-mir-124-2, hsa-mir-124-3, hsa-mir-1245a, hsa-mir-1245b, hsa-mir-1246, hsa-mir-1249, hsa-mir-1256, hsa-mir-1258,
hsa-mir-125a, hsa-mir-125b-1, hsa-mir-125b-2, hsa-mir-126, hsa-mir-1260a, hsa-mir-1266, hsa-mir-127, hsa-mir-1271, hsa-mir-1273c, hsa-mir-1275, hsa-mir-128-1, hsa-mir-128-2, hsa-mir-1285-1, hsa-mir-1285-2, hsa-mir-1286, hsa-mir-129-1, hsa-mir-129-2, hsa-mir-1290, hsa-mir-1293, hsa-mir-1296, hsa-mir-1297, hsa-mir-1299, hsa-mir-1301, hsa-mir-1302-1, hsa-mir-1302-2,
hsa-mir-1302-3, hsa-mir-1302-4, hsa-mir-1302-5, hsa-mir-1302-6, hsa-mir-1302-7, hsa-mir-1302-8, hsa-mir-1303, hsa-mir-1305, hsa-mir-130a, hsa-mir-130b, hsa-mir-132, hsa-mir-1322, hsa-mir-1323, hsa-mir-133a-1, hsa-mir-133a-2, hsa-mir-133b, hsa-mir-134, hsa-mir-135a-1, hsa-mir-135a-2, hsa-mir-135b, hsa-mir-136, hsa-mir-138-1, hsa-mir-138-2, hsa-mir-139, hsa-mir-140,
hsa-mir-141, hsa-mir-142, hsa-mir-143, hsa-mir-144, hsa-mir-145, hsa-mir-1469, hsa-mir-146a, hsa-mir-146b, hsa-mir-1471, hsa-mir-147a, hsa-mir-147b, hsa-mir-148a, hsa-mir-148b, hsa-mir-149, hsa-mir-150, hsa-mir-151a, hsa-mir-151b, hsa-mir-152, hsa-mir-153-1, hsa-mir-153-2, hsa-mir-154, hsa-mir-155, hsa-mir-15a, hsa-mir-15b, hsa-mir-16-1,
hsa-mir-16-2, hsa-mir-17, hsa-mir-181a-1, hsa-mir-181a-2, hsa-mir-181b-1, hsa-mir-181b-2, hsa-mir-181c, hsa-mir-181d, hsa-mir-182, hsa-mir-1827, hsa-mir-183, hsa-mir-185, hsa-mir-186, hsa-mir-187, hsa-mir-188, hsa-mir-18a, hsa-mir-18b, hsa-mir-1909, hsa-mir-190a, hsa-mir-190b, hsa-mir-191, hsa-mir-1915, hsa-mir-192, hsa-mir-193a, hsa-mir-193b,
hsa-mir-194-1, hsa-mir-194-2, hsa-mir-195, hsa-mir-196a-1, hsa-mir-196a-2, hsa-mir-196b, hsa-mir-197, hsa-mir-198, hsa-mir-199a-1, hsa-mir-199a-2, hsa-mir-199b, hsa-mir-19a, hsa-mir-19b-1, hsa-mir-19b-2, hsa-mir-200a, hsa-mir-200b, hsa-mir-200c, hsa-mir-202, hsa-mir-204, hsa-mir-205, hsa-mir-208a, hsa-mir-208b, hsa-mir-20a, hsa-mir-20b, hsa-mir-21,
hsa-mir-210, hsa-mir-211, hsa-mir-2110, hsa-mir-212, hsa-mir-214, hsa-mir-215, hsa-mir-216a, hsa-mir-216b, hsa-mir-217, hsa-mir-218-1, hsa-mir-218-2, hsa-mir-22, hsa-mir-221, hsa-mir-222, hsa-mir-223, hsa-mir-224, hsa-mir-2355, hsa-mir-23a, hsa-mir-23b, hsa-mir-24-1, hsa-mir-24-2, hsa-mir-25, hsa-mir-26a-1, hsa-mir-26a-2, hsa-mir-26b,
hsa-mir-27a, hsa-mir-27b, hsa-mir-28, hsa-mir-2861, hsa-mir-296, hsa-mir-297, hsa-mir-298, hsa-mir-299, hsa-mir-29a, hsa-mir-29b-1, hsa-mir-29b-2, hsa-mir-29c, hsa-mir-300, hsa-mir-301a, hsa-mir-301b, hsa-mir-302a, hsa-mir-302b, hsa-mir-302c, hsa-mir-302d, hsa-mir-302e, hsa-mir-302f, hsa-mir-30a, hsa-mir-30b, hsa-mir-30c-1, hsa-mir-30c-2,
hsa-mir-30d, hsa-mir-30e, hsa-mir-31, hsa-mir-3130-1, hsa-mir-3130-2, hsa-mir-3148, hsa-mir-3151, hsa-mir-3163, hsa-mir-3179-1, hsa-mir-3179-2, hsa-mir-3179-3, hsa-mir-3186, hsa-mir-3196, hsa-mir-32, hsa-mir-320a, hsa-mir-320b-1, hsa-mir-320b-2, hsa-mir-320c-1, hsa-mir-320c-2, hsa-mir-320d-1, hsa-mir-320d-2, hsa-mir-320e, hsa-mir-323a, hsa-mir-323b, hsa-mir-324,
hsa-mir-325, hsa-mir-326, hsa-mir-328, hsa-mir-329-1, hsa-mir-329-2, hsa-mir-330, hsa-mir-331, hsa-mir-335, hsa-mir-337, hsa-mir-338, hsa-mir-339, hsa-mir-33a, hsa-mir-33b, hsa-mir-340, hsa-mir-342, hsa-mir-345, hsa-mir-346, hsa-mir-34a, hsa-mir-34b, hsa-mir-34c, hsa-mir-361, hsa-mir-362, hsa-mir-363, hsa-mir-365a, hsa-mir-365b,
hsa-mir-367, hsa-mir-369, hsa-mir-370, hsa-mir-371a, hsa-mir-372, hsa-mir-373, hsa-mir-374a, hsa-mir-374b, hsa-mir-375, hsa-mir-376a-1, hsa-mir-376a-2, hsa-mir-376b, hsa-mir-376c, hsa-mir-377, hsa-mir-378a, hsa-mir-378b, hsa-mir-378c, hsa-mir-378d-1, hsa-mir-378d-2, hsa-mir-378e, hsa-mir-378f, hsa-mir-378g, hsa-mir-378h, hsa-mir-378i, hsa-mir-379,
hsa-mir-381, hsa-mir-382, hsa-mir-383, hsa-mir-384, hsa-mir-3940, hsa-mir-409, hsa-mir-410, hsa-mir-411, hsa-mir-421, hsa-mir-422a, hsa-mir-423, hsa-mir-424, hsa-mir-425, hsa-mir-4257, hsa-mir-429, hsa-mir-4306, hsa-mir-431, hsa-mir-432, hsa-mir-433, hsa-mir-448, hsa-mir-449a, hsa-mir-449b, hsa-mir-449c, hsa-mir-450a-1, hsa-mir-450a-2,
hsa-mir-450b, hsa-mir-451a, hsa-mir-451b, hsa-mir-452, hsa-mir-454, hsa-mir-455, hsa-mir-483, hsa-mir-484, hsa-mir-485, hsa-mir-487a, hsa-mir-487b, hsa-mir-488, hsa-mir-489, hsa-mir-490, hsa-mir-491, hsa-mir-492, hsa-mir-493, hsa-mir-494, hsa-mir-495, hsa-mir-497, hsa-mir-498, hsa-mir-499a, hsa-mir-499b, hsa-mir-500a, hsa-mir-500b,
hsa-mir-501, hsa-mir-502, hsa-mir-503, hsa-mir-504, hsa-mir-505, hsa-mir-506, hsa-mir-507, hsa-mir-508, hsa-mir-509-1, hsa-mir-509-2, hsa-mir-509-3, hsa-mir-510, hsa-mir-512-1, hsa-mir-512-2, hsa-mir-513a-1, hsa-mir-513a-2, hsa-mir-513b, hsa-mir-513c, hsa-mir-514a-1, hsa-mir-514a-2, hsa-mir-514a-3, hsa-mir-515-1, hsa-mir-515-2, hsa-mir-516a-1, hsa-mir-516a-2,
hsa-mir-516b-1, hsa-mir-516b-2, hsa-mir-517a, hsa-mir-517c, hsa-mir-518a-1, hsa-mir-518a-2, hsa-mir-518b, hsa-mir-518c, hsa-mir-518e, hsa-mir-518f, hsa-mir-519a-1, hsa-mir-519a-2, hsa-mir-519b, hsa-mir-519c, hsa-mir-519d, hsa-mir-519e, hsa-mir-520a, hsa-mir-520b, hsa-mir-520c, hsa-mir-520d, hsa-mir-520e, hsa-mir-520f, hsa-mir-520g, hsa-mir-520h, hsa-mir-521-1,
hsa-mir-521-2, hsa-mir-522, hsa-mir-523, hsa-mir-524, hsa-mir-525, hsa-mir-526a-1, hsa-mir-526a-2, hsa-mir-526b, hsa-mir-527, hsa-mir-532, hsa-mir-539, hsa-mir-542, hsa-mir-544a, hsa-mir-544b, hsa-mir-548a-1, hsa-mir-548a-2, hsa-mir-548a-3, hsa-mir-548b, hsa-mir-548c, hsa-mir-548d-1, hsa-mir-548d-2, hsa-mir-550a-1, hsa-mir-550a-2, hsa-mir-550a-3, hsa-mir-550b-1,
hsa-mir-550b-2, hsa-mir-551a, hsa-mir-552, hsa-mir-557, hsa-mir-561, hsa-mir-564, hsa-mir-567, hsa-mir-569, hsa-mir-570, hsa-mir-571, hsa-mir-572, hsa-mir-574, hsa-mir-575, hsa-mir-577, hsa-mir-583, hsa-mir-584, hsa-mir-590, hsa-mir-591, hsa-mir-592, hsa-mir-593, hsa-mir-595, hsa-mir-596, hsa-mir-598, hsa-mir-599, hsa-mir-601,
hsa-mir-602, hsa-mir-603, hsa-mir-605, hsa-mir-608, hsa-mir-610, hsa-mir-612, hsa-mir-614, hsa-mir-615, hsa-mir-616, hsa-mir-617, hsa-mir-621, hsa-mir-622, hsa-mir-624, hsa-mir-625, hsa-mir-628, hsa-mir-629, hsa-mir-630, hsa-mir-632, hsa-mir-633, hsa-mir-636, hsa-mir-637, hsa-mir-638, hsa-mir-640, hsa-mir-642a, hsa-mir-642b,
hsa-mir-646, hsa-mir-647, hsa-mir-648, hsa-mir-650, hsa-mir-652, hsa-mir-655, hsa-mir-657, hsa-mir-658, hsa-mir-659, hsa-mir-660, hsa-mir-661, hsa-mir-663a, hsa-mir-663b, hsa-mir-668, hsa-mir-671, hsa-mir-675, hsa-mir-7-1, hsa-mir-7-2, hsa-mir-7-3, hsa-mir-708, hsa-mir-711, hsa-mir-718, hsa-mir-744, hsa-mir-758, hsa-mir-760,
hsa-mir-765, hsa-mir-766, hsa-mir-767, hsa-mir-873, hsa-mir-874, hsa-mir-885, hsa-mir-9-1, hsa-mir-9-2, hsa-mir-9-3, hsa-mir-922, hsa-mir-92a-1, hsa-mir-92a-2, hsa-mir-92b, hsa-mir-93, hsa-mir-933, hsa-mir-938, hsa-mir-941-1, hsa-mir-941-3, hsa-mir-941-4, hsa-mir-942, hsa-mir-944, hsa-mir-95, hsa-mir-96, hsa-mir-98, hsa-mir-99a,
hsa-mir-99b

microRNA set: Disease of metabolism
